Curated Gene Ontology annotations of one organism
Evidence codes: IMP mutant phenotype

rejection of self pollen (biological process, GO:0060320)
- SCRA (Defensin-like protein A): involved in, IMP PMID:20400945

Organism: Arabidopsis halleri subsp. gemmifera
